# mesenchymal cell proliferation

Organism: Danio rerio
Source: ZFIN single-gene phenotypes, by affected structure or process
Aspect: biological process

The multiplication or reproduction of cells, resulting in the expansion of a mesenchymal cell population. A mesenchymal cell is a cell that normally gives rise to other cells that are organized as three-dimensional masses, rather than sheets.

Genes whose perturbation gives this phenotype (1):
- pi4kaa (phosphatidylinositol 4-kinase, catalytic, alpha a): (decreased rate) WT + MO1-pi4kaa ZDB-PUB-091120-17

Identifier: GO:0010463
Parent terms: is a cell population proliferation
